flexor digitorum longus
Homo sapiens, Harmonizome dataset TISSUES Text-mining Tissue Protein Expression Evidence Scores

A muscle of the tibial side of the leg that flexes the terminal phalanx of each of the four small toes. (BRENDA Tissue and Enzyme Source Ontology, BTO_0000466)

Set type: tissue
Association: protein-tissue associations from automated text-mining of biomedical literature
Measurement: association by text-mining

Genes (47):
- ALKBH1 (alkB homolog 1, histone H2A dioxygenase)
- TPPP3 (tubulin polymerization promoting protein family member 3)
- MKX (mohawk homeobox)
- CYP4F22 (cytochrome P450 family 4 subfamily F member 22)
- GDF5 (growth differentiation factor 5)
- BGN (biglycan)
- COL14A1 (collagen type XIV alpha 1 chain)
- COL11A1 (collagen type XI alpha 1 chain)
- COL5A1 (collagen type V alpha 1 chain)
- SMAD9 (SMAD family member 9)
- DCN (decorin)
- ACRV1 (acrosomal vesicle protein 1)
- POSTN (periostin)
- SRMS (src-related kinase lacking C-terminal regulatory tyrosine and N-terminal myristylation sites)
- EDA (ectodysplasin A)
- GJB6 (gap junction protein beta 6)
- ADAMTS1 (ADAM metallopeptidase with thrombospondin type 1 motif 1)
- ADAMTS5 (ADAM metallopeptidase with thrombospondin type 1 motif 5)
- JMJD6 (jumonji domain containing 6, arginine demethylase and lysine hydroxylase)
- CDKN2B (cyclin dependent kinase inhibitor 2B)
- COL3A1 (collagen type III alpha 1 chain)
- FBN2 (fibrillin 2)
- ZFPM1 (zinc finger protein, FOG family member 1)
- MMP14 (matrix metallopeptidase 14)
- INA (internexin neuronal intermediate filament protein alpha)
- MYBPC1 (myosin binding protein C1)
- MMP25 (matrix metallopeptidase 25)
- MMP13 (matrix metallopeptidase 13)
- ACAN (aggrecan)
- LAX1 (lymphocyte transmembrane adaptor 1)
- MMP3 (matrix metallopeptidase 3)
- HPX (hemopexin)
- DNAH8 (dynein axonemal heavy chain 8)
- FLNA (filamin A)
- VCAN (versican)
- CDK6 (cyclin dependent kinase 6)
- MMP9 (matrix metallopeptidase 9)
- SDC1 (syndecan 1)
- PLN (phospholamban)
- COL1A1 (collagen type I alpha 1 chain)
- TGFB3 (transforming growth factor beta 3)
- SMAD3 (SMAD family member 3)
- MMP2 (matrix metallopeptidase 2)
- PYGB (glycogen phosphorylase B)
- PYGL (glycogen phosphorylase L)
- IGF1R (insulin like growth factor 1 receptor)
- PYGM (glycogen phosphorylase, muscle associated)
